Gene list: SMAD4 human tf ARCHS4 coexpression
Species: Homo sapiens
Database: Enrichr library ARCHS4 TFs Coexp
Set type: genes whose expression correlates most with the named gene across public RNA-seq samples
Resource: http://amp.pharm.mssm.edu/archs4

Genes (299):
AGO4, AC087163.2, ZC3H11A, DDX6, ADAM10, XPO4, WNK1, ATM, EIF4EBP2, RBM12, JTBP1, PANK3, EMSY, MON2, WAPL, SYNE2, KDM3B, CEP350, USP13, KDM7A, MED13L, STAG3L1, SMARCA5, KPNA4, UBN2,
PHB1P12, TAOK1, LAMA2, ARFGEF2, ATXN1L, TNKS2, SF3B1, ZDHHC21, KDM5B, TEAD1, HAPSTR1, LIN28A, RYK, SMCHD1, USP34, IPO5, MEX3C, ALMS1, TRIM71, JMJD1C, TEAD2, ZNF609, TM9SF3, CADPS2, PTPN11,
REV3L, SLC5A3, DENND4C, FEM1B, VPS13B, TJP1, CLASP1, BTAF1, IPO7, SMG1P1, KIF13A, VPS13A, OBSCN, CEMIP2, ARID1A, VPS13C, PPP4R2, HUWE1, MTOR, NUCKS1, TENM4, RIF1, NUFIP2, RALGAPA2, CFLAR,
BRWD1, PODXL, STRN, ARHGAP5, G3BP1, AHCTF1, PPM1B, ZMYM4, POU2F1, WDFY3, YIPF2, PUM2, PUM1, RALGAPA1, HECTD1, UBXN7, TASOR, SESN3, USO1, LPP, PRKDC, ARHGAP12, AFDN, JADE1, FZD7,
ZNF532, EP300, TNRC6A, SP3, PDS5A, HNRNPU, SRSF1, NR2C2, CECR2, STAG1, CEP192, ZBED6, CTD-2540L5.9, DMXL1, SECISBP2L, NECTIN3, CGNL1, INTS6L, VCPIP1, DENND11, CLCN3, SACS, RPL23AP45, ATP11B, MYCBP2,
NR1D2, REST, IBTK, SPTBN1, ZBTB37, KAT6A, MIB1, SMG1, RALGAPB, ARL5B, SLC4A7, PCNX1, PIK3C2A, ROCK2, TRAPPC10, KCNG3, WDR82, ARL5A, LIFR, UBR3, ZNF24, ZNF460, KRT18P26, TNPO1, ZBTB44,
SMARCC1, MED14, AGFG1, FAT1, ATG2B, HERC2, ELK4, PTPN13, ZFYVE9, SOS2, CHD2, PHC1, CTNND1, UBR4, MGA, OSBPL8, AFF4, ARHGEF12, CNOT1, SLK, ZYG11B, PHF3, NEO1, EIF4B, PAXIP1,
USP9X, GJA1, DHX15, UBR5, SETX, AASS, MAP3K1, ATP2B4, OGT, PTAR1, RP11-9E13.4, SPG11, WDR26, BIRC6, PKN2, TOP2B, PLEKHA8, GTF2I, NOTCH2, UTP20, RNF169, FAM13B, LRBA, SFPQ, NPM1P29,
NCOA2, CHD8, DIP2B, VCAN, USP24, FOXN3, BOD1L1, ELF2, LRP6, BPTF, ADGRL2, QSER1, RANBP2, SH3D19, MYH10, ZNF252P, QKI, DNAJC10, CUL4A, SVIL, MPDZ, PTPRM, XYLT1, DYRK1A, ICE1,
NFAT5, ECPAS, NSD1, TRIP12, LNPEP, PRRC2B, XPO1, RAB5B, UTRN, MIA3, HTT, ANOS1, ASXL2, KMT2C, NCKAP1, IREB2, UNC13B, SPOPL, ACVR2B, RPL19P14, CDK13, SETD5, OTUD4, NBR1, DNAJC13,
MEF2A, RPL4, PATJ, PIKFYVE, HERC1, DST, FGF10, PRKAB2, ZNF608, SLMAP, IL6ST, DICER1, MAN2A1, ZZEF1, MYSM1, ABCC6, ARFGEF1, HECTD4, AKAP11, CREBBP, AKAP13, ITCH, SP1, EPB41L5, ASH1L,
NIPBL, BMPR2, MED13, TAB2, PLCG2, LGR4, PTPRS, AGO2, MACF1, ERBIN, SIK3, VPS13D, AP000769.1, PTPRG, DOCK1, CTDSPL2, SCAF8, MYO9A, GOLGA4, FRAS1, SZT2, BLTP1, GPBP1L1, AFF1
